Organism: Homo sapiens
Source: DSigDB
Evidence: approved drug, ChEMBL activity

Targets (1):
- ALDH1A1 (aldehyde dehydrogenase 1 family member A1): Potency 11220.2 nM

Compound: SODIUM NITRITE
